microRNA set: KCNH5
Species: Homo sapiens
Database: miEAA, miRTarBase mature

microRNAs (10):
- hsa-miR-1295b-3p
- hsa-miR-513c-5p
- hsa-miR-4717-5p
- hsa-miR-5704
- hsa-miR-5582-3p
- hsa-miR-514b-5p
- hsa-miR-1323
- hsa-miR-15a-3p
- hsa-miR-3926
- hsa-miR-548o-3p
